Organism: Mus musculus (genes given as human orthologs)
Source: Harmonizome dataset MPO Gene-Phenotype Associations
Set type: phenotype
Association: gene-phenotype associations from phenotyping studies of knockout mice
Measurement: association by various assays depending on phenotype

Genes (656):
AHNAK IKZF1 FOXO3 PSMB10 TAC4 ZEB1 IL17A ITGAL S1PR2 TRAF1 ESR1 LAT2 ASXL1 CD86 FBXO7 SLX4 ITGAM HPRT1 ZBTB7A EWSR1 CD3D SPEN IGHM WAS RIPK2
PPM1D CDKN2A LY96 SFN APOE NFKB2 CYLD RCAN1 NQO2 NRAS PAX5 HMGA1 ORAI1 CCL5 ACKR4 SPPL2A PTPN22 TNFRSF13C IL15 MECOM CREBBP BCL11B ZNF335 ICOSLG SH2D2A
BATF PTPRC IRF4 ARHGEF1 ATM DOCK8 GPR15 CHRNB2 MALT1 PHC1 ITPKB LYL1 ELK4 GNRH1 MCM4 SLPI PAWR SLC39A3 PCSK1 TAP1 NOD2 TNFRSF1B BMF CRH RNF168
TNFRSF11B SKAP2 PSME3 SNAI2 RGS2 MAP4K1 CD8B BCL6 CD7 IL17F RIF1 ICOS LBR TNFAIP3 CR2 PLA2G4A CARMIL2 ERN1 TERC TIPE2 TNFSF4 CSF1R LCP2 CSF3R FBXO4
DCLRE1C RB1 CLEC6A IL2RA AVPR1A CD81 PARP14 CD36 ID1 ST14 TIRAP RHOG CISH TNFSF10 ID3 PRKCE PELI1 ATP11C IL17RA MYB GRAP RAC2 TRIM21 NUP98 SH3BP2
TBATA FANCC DBNL IL3RA CD83 APPL1 MRE11 MGAT2 CD79B MDC1 VTCN1 PLSCR1 BLNK MAP3K8 MCL1 SH2B3 HLA-A SPI1 CACNB4 RAG1 CD226 ZBTB1 S1PR5 CEBPA IL1R1
CTSG IL2RG LEPR AKAP13 LIF PCNA IL10RB IL27 TSPAN32 LAPTM5 DEF6 IFNGR1 NCOA3 BAD HOXC4 CYCS IL4R CD37 CD69 IGHD CD276 HAX1 NPM1 PFDN1 TRAF5
HTRA2 TNF ERCC1 MXI1 PTPN9 GATA3 ANK1 CLPP SH2D1A TSLP STAT6 IL27RA MMP9 EBF1 IL7 HLA-DQB1 CD3G BCLAF1 ITGB2 MDM2 PIAS4 PAX1 GADD45G TICAM1 MTOR
FASLG RASGRP1 HCLS1 TWSG1 IL12B UNG SENP1 VPREB1 FOXP3 IL6ST BCL2 PGAP3 REV3L GPR132 TIGIT BHLHE40 RHOH EPS15 ZAP70 JAK1 IL5RA GAPT TNFRSF13B SOD1 GAB2
VAV2 IL4 TNFSF14 JAK3 DOCK2 COL10A1 XRCC6 ST6GAL1 TNFRSF9 TESPA1 CD19 KAT6A PRKCD LRFN2 IL7R FAS DTX1 PRKDC IGLL1 BIRC3 SAMSN1 PICALM ZC3H12A PARL PPP3CA
PPP3CB TUSC2 STAT1 TBX21 DCC SGPL1 FLT3LG SUCNR1 NFKBID CD5 GIT2 CD80 FNIP1 CCR9 PTPRJ KLF13 IL11RA NFKBIA POLQ TYK2 BIRC2 CD28 IL13 HRH1 EIF2AK2
BTLA PIM2 OTUD7B TNFSF12 RRAS2 FOS HR IL2RB G6PC2 PIK3CG SOCS1 PMS2 NEDD4 SLC19A1 NCAPH2 FLI1 C3AR1 IMPDH1 LTA GABPB2 PIK3R1 STAT2 RAP1A GON4L NHEJ1
JUND REV1 SH2B2 SOX13 LEP SELL CBL IRF8 ST8SIA1 NFKB1 BCL10 TNFRSF21 MAVS HAVCR2 SWAP70 LYN ITK CD74 PKN1 TYROBP RC3H1 APLF DGKZ CD274 PLAU
SAC3D1 HSD17B11 ERAP1 CBX2 SLC29A3 RELA PTPN11 LY9 NFKBIE CD4 KLHL6 TNFSF13 NFATC1 IL15RA RSAD2 IGKC PRF1 CARM1 CTLA4 IL12RB2 CD22 GLB1 ITFG2 MAP3K2 MARCHF1
LTB BCL2L1 MAP3K14 HMGB3 PTPN2 PTGS2 CD72 TCF3 RUNX3 TNFSF13B DAPP1 KMT2A TCF12 RASSF5 PNP TCF4 PTGER1 SLC37A4 CEBPE BST1 MSH2 INPP5D HIVEP3 FYN MTSS1
TLR4 CD247 MAML1 PLA2G3 RAG2 COMMD3-BMI1 NDFIP1 PLCD1 RGS13 IL21 RIGI PPARG CRTAM HHEX TNIP1 SELENOK FLT3 CD27 SLC19A2 PRKCB STK17B PLCL2 IGHG1 UNC93B1 WDR1
PIK3AP1 FCER2 RNF8 CCR6 IL23A LCK CTSE CORO1A E2F4 SLA GFI1 LAMA2 ERG DUSP4 HNRNPLL ARID4A POLB ESR2 PLA2G6 DIAPH1 TRAF3 SPN ARID5B PGM3 RPL22
IRAK4 SPTA1 ARHGDIB SPNS2 TNFRSF4 POLM PML IL2 BTK LAX1 CSF3 SYK PTPRCAP ADCYAP1 RELB CCND3 ABCG1 BHLHE41 S1PR1 PTGER4 CD1D ZC3H12D HLA-DMA TINF2 SIT1
TDP2 RORC TRAF6 RUVBL2 TFAP4 TBC1D10C DOK1 NOTCH1 GIMAP1-GIMAP5 NOS2 MARCHF7 EPHB6 TP53 PRKCQ NCKAP1L IRF2 CCR7 CBFA2T3 CD151 LCN2 LAT SOX4 IKZF3 POU2AF1 IRF1
FZD9 IL31RA SIRT6 FOXP1 TPP2 CUX1 SIAE MZF1 PRKCH FOXN1 TANK TET2 AIRE SAMD9L IL3 CRLF2 CDH17 IL21R CDKN1A SKIL MAPK3 TXNIP IL10 BCL11A CD48
BANK1 HSH2D JAG2 CD5L FCAMR PDCD1 RNF128 H2AX EXO1 PIK3CD E2F1 NFIL3 IFNB1 PKNOX1 AFF1 MIR155 NCOR1 SEMA4D CCR5 IL6 STAT4 KITLG SIGLEC10 CARD11 CD8A
CD3E SOD2 MMP19 BCL3 CCR2 TOX ABL1 IL23R CCNB2 CIITA GNAI2 SEMA4A ELF4 PLCG2 RAD50 NLK MSI2 TNFRSF25 ALOX15 AICDA NPY1R PCLAF CTSD KMT2E UBE2N
IL13RA1 BCL6B MARK2 DUSP10 TLR9 REL FYB1 PSMB11 KLRK1 CBLB TNFSF11 GADD45A CD300C GRAP2 BACH2 ELF1 SMAD3 GATA1 MIR223 ETS1 DLK1 GADD45B LSP1 TP53BP1 SCMH1
IGLC1 LIG4 TNFRSF14 TNFRSF18 BMAL1 ZBTB32 CD44 DNMT3B HAVCR1 PDCD1LG2 SPIB SERPINI2 POLL CD79A B3GNT2 CD40LG STAT5A ITGAX LILRB3 MYD88 MYC SP3 SMAD7 TNFRSF11A MAPK9
CBFB ZBTB7B TSHR SMAP1 MAPK8 ARID3A HELLS AR MBP TRAF2 MS4A1 DCK MTA2 RFTN1 BCL2L11 IFNGR2 MOG FCER1G CD2AP GCNT1 SASH3 XRCC5 ID2 WIPF1 ARHGEF6
SATB1 ITGAD BUB1B TRAF3IP2 CDKN1B CXCR4 KIT KSR1 VAV1 THEMIS STK4 CDK6 FES RUNX1 PTCRA MAPK14 SIGLEC8 NFAT5 MAP4K3 SKP2 CXCR2 CXCL12 TCF7 E2F2 STAT5B
SKAP1 IL20RB LY86 POU2F2 SIN3B CADM1

Set: abnormal leukopoiesis
any anomaly in the process of generating white blood cells (leukocytes) from the pluripotent hematopoietic stem cells of the bone marrow; two significant pathways generate various types of leukocytes: myelopoiesis, in which leukocytes in the blood are derived from myeloid stem cells, and lymphopoiesis, in which leukocytes of the lymphatic system (lymphocytes) are generated from lymphoid stem cells (Mammalian Phenotype Ontology, MP_0005460)
Link: http://www.informatics.jax.org/searches/Phat.cgi?id=MP:0005460
